dUTP catabolic process
Drosophila melanogaster, Gene Ontology annotations

The chemical reactions and pathways resulting in the breakdown of dUTP, deoxyuridine (5'-)triphosphate.

Identifier: GO:0046081
Synonyms: dUTP breakdown; dUTP catabolism; dUTP degradation
Parent terms: is a deoxyribonucleoside triphosphate catabolic process; is a pyrimidine deoxyribonucleoside triphosphate catabolic process; is a pyrimidine deoxyribonucleotide catabolic process; is a dUTP metabolic process
Aspect: biological process
Evidence codes: IBA biological aspect of ancestor; IEA electronic annotation

Genes annotated directly (1):
- dUTPase (Deoxyuridine triphosphatase): involved in, IEA; IBA
